MES304
Homo sapiens, Probes & Drugs

Targets (4):
- OPRK1 (opioid receptor kappa 1): cellular pActivity 5.83
- NPFFR2 (neuropeptide FF receptor 2): antagonist; biochemical pActivity 7.52; cellular pActivity 6.86
- OPRD1 (opioid receptor delta 1): cellular pActivity 5.58
- NPFFR1 (neuropeptide FF receptor 1): antagonist; biochemical pActivity 6.95; cellular pActivity 6.26
